# PMC10539878__F3

Organism: Homo sapiens
Source: Harmonizome dataset PFOCR Pathway Figure Associations 2024
Set type: pathway
Association: protein-pathway associations extracted from figures in published literature
Measurement: association by literature curation

Sterile inflammation and the NLRP3 inflammasome in cardiometabolic disease (Pathway Figure Optical Character Recognition, )

Genes (11):
- BRCC3 (BRCA1/BRCA2-containing complex subunit 3)
- CASR (calcium sensing receptor)
- FADD (Fas associated via death domain)
- GSDMD (gasdermin D)
- IL1R1 (interleukin 1 receptor type 1)
- MAVS (mitochondrial antiviral signaling protein)
- MFN2 (mitofusin 2)
- NLRP3 (NLR family pyrin domain containing 3)
- PTMS (parathymosin)
- PYCARD (PYD and CARD domain containing)
- TNF (tumor necrosis factor)

Study: PMC10539878
Link: https://pfocr.wikipathways.org/figures/PMC10539878__F3.html
